GO term: regulation of nucleotide-binding domain, leucine rich repeat containing receptor signaling pathway
Species: Mus musculus
Database: Gene Ontology annotations
Description: Any process that modulates the frequency, rate, or extent of a nucleotide-binding domain, leucine rich repeat containing receptor signaling pathway (NLR) pathway.
Identifier: GO:0070424
Parent terms: is a regulation of cytoplasmic pattern recognition receptor signaling pathway
Regulates: regulates nucleotide-binding domain, leucine rich repeat containing receptor signaling pathway
Child terms with annotated genes: negative regulation of nucleotide-binding domain, leucine rich repeat containing receptor signaling pathway (4); positive regulation of nucleotide-binding domain, leucine rich repeat containing receptor signaling pathway (8); regulation of nucleotide-binding oligomerization domain containing 1 signaling pathway (5); regulation of nucleotide-binding oligomerization domain containing 2 signaling pathway (11)
Aspect: biological process
Evidence codes: IMP mutant phenotype

Genes annotated directly (2):
- Slc15a4 (solute carrier family 15, member 4): involved in, IMP PMID:29784761
- Slc15a2 (solute carrier family 15 (H+/peptide transporter), member 2): involved in, IMP PMID:29784761

Further genes annotated to more specific terms (11):
Erbin, Hspa1a, Hspa1b, Nagk, Peli3, Ptpn22, Slc15a3, Slc46a2, Tlr4, Tnfaip3, Znrf4
